histone H3K9 trimethyltransferase activity
Bos taurus, Gene Ontology annotations

Catalysis of the reaction: L-lysyl9-[histone H3] + 3 S-adenosyl-L-methionine = 3 H+ + N6,N6,N6-trimethyl-L-lysyl9-[histone H3] + 3 S-adenosyl-L-homocysteine. This reaction is the successive addition of three methyl groups to the unmethylated lysine residue at position 9 of histone H3, producing histone H3K9me3.

Identifier: GO:0140949
Synonyms: histone H3K9 mono/di/trimethylase activity; histone H3K9 trimethylase activity; histone lysine N-trimethyltransferase activity (H3-K9 specific)
Parent terms: is a histone H3K9 methyltransferase activity
Aspect: molecular function
Evidence codes: IEA electronic annotation

Genes annotated directly: enables, IEA (5):
A0AAA9SSU7, G3X834, PRDM2, PRDM9, SUV39H1
